UGGAUAU
Mus musculus, miEAA, miRBase Seed family mature

microRNAs (2):
mmu-miR-376b-5p, mmu-miR-376c-5p
